Therapeutic Target Database, successful target

Drugs by highest clinical status
Approved: Adenosine monophosphate (binder)

Function: Mediates responses to increased cellular Ca(2+)/calmodulin levels. May be involved in regulatory processes in the central nervous system. May play a role in memory and learning. Plays a role in the regulation of the circadian rhythm of daytime contrast sensitivity probably by modulating the rhythmic synthesis of cyclic AMP in the retina. Catalyzes the formation of the signaling molecule cAMP in response to G-protein signaling.
EC number: EC 4.6.1.1
Class: Phosphorus-oxygen lyase
Synonyms: Ca(2+)/calmodulin-activated adenylyl cyclase; Adenylyl cyclase 1; Adenylate cyclase type I; ATP pyrophosphate-lyase 1
Gene: ADCY1
Target: Adenylate cyclase type 1 (ADCY1)
